GO term: saccharopine dehydrogenase (NAD+, L-glutamate-forming) activity
Species: Sus scrofa
Database: Gene Ontology annotations
Description: Catalysis of the reaction: L-saccharopine + H2O + NAD+ = L-glutamate + allysine + H+ + NADH.
Identifier: GO:0047131
Parent terms: is a saccharopine dehydrogenase activity
Aspect: molecular function
Evidence codes: IEA electronic annotation

Genes annotated directly (1):
- AASS (aminoadipate-semialdehyde synthase): enables, IEA
